microRNA family: miR-203a-3p.2 (seed UGAAAUG)
Species: Homo sapiens
Database: TargetScanHuman 8.0
Description: Members: hsa-miR-203a-3p.2 GUGAAAUGUUUAGGACCACUAG
Method: default predictions from seed matches in 3' UTRs; a lower score predicts stronger repression

Cumulative weighted context++ score -0.4 or lower (15):
- AL163636.6
- C11orf91 (chromosome 11 open reading frame 91)
- C2orf80 (chromosome 2 open reading frame 80)
- CAMTA1 (calmodulin binding transcription activator 1)
- CSN2 (casein beta)
- FGG (fibrinogen gamma chain)
- IL24 (interleukin 24)
- KCNJ15 (potassium inwardly rectifying channel subfamily J member 15)
- KCNJ6 (potassium inwardly rectifying channel subfamily J member 6)
- RNASE4 (ribonuclease A family member 4)
- RP11-796G6.2
- SCGB2A1 (secretoglobin family 2A member 1)
- SNAI2 (snail family transcriptional repressor 2)
- TMEM69 (transmembrane protein 69)
- ZNF148 (zinc finger protein 148)

Score from -0.4 to -0.2 (63):
- TMEM100 (transmembrane protein 100)
- ADK (adenosine kinase)
- CSRNP2 (cysteine and serine rich nuclear protein 2)
- NSG1 (neuronal vesicle trafficking associated 1)
- TTC32 (tetratricopeptide repeat domain 32)
- CCDC112 (coiled-coil domain containing 112)
- COPS7B (COP9 signalosome subunit 7B)
- HOXB1 (homeobox B1)
- IL15 (interleukin 15)
- ADPGK (ADP dependent glucokinase)
- PTP4A1 (protein tyrosine phosphatase 4A1)
- TCIM (transcriptional and immune response regulator)
- GLYATL2 (glycine-N-acyltransferase like 2)
- AC091801.1
- CCDC50 (coiled-coil domain containing 50)
- GNG4 (G protein subunit gamma 4)
- KRT35 (keratin 35)
- NIPSNAP3B (nipsnap homolog 3B)
- TKTL1 (transketolase like 1)
- ABCE1 (ATP binding cassette subfamily E member 1)
- GPKOW (G-patch domain and KOW motifs)
- ANXA4 (annexin A4)
- PRPS2 (phosphoribosyl pyrophosphate synthetase 2)
- BANF1 (barrier to autointegration nuclear assembly factor 1)
- GSKIP (GSK3B interacting protein)
- SCFD1 (sec1 family domain containing 1)
- SUMO2 (small ubiquitin like modifier 2)
- MLNR (motilin receptor)
- ITGA1 (integrin subunit alpha 1)
- TEDDM1 (transmembrane epididymal protein 1)
- CLLU1 (chronic lymphocytic leukemia up-regulated 1)
- KRT26 (keratin 26)
- WRNIP1 (WRN helicase interacting protein 1)
- LPP (LIM domain containing preferred translocation partner in lipoma)
- RP5-1052I5.2
- PDE6H (phosphodiesterase 6H)
- C4orf33 (chromosome 4 open reading frame 33)
- HNRNPUL2 (heterogeneous nuclear ribonucleoprotein U like 2)
- GPATCH1 (G-patch domain containing 1)
- PEX3 (peroxisomal biogenesis factor 3)
- DUSP5 (dual specificity phosphatase 5)
- TTC39A (tetratricopeptide repeat domain 39A)
- IFNA14 (interferon alpha 14)
- SH3BGR (SH3 domain binding glutamate rich protein)
- CTSS (cathepsin S)
- ATP5MC3 (ATP synthase membrane subunit c locus 3)
- RHOQ (ras homolog family member Q)
- RP11-47I22.3
- GRHL3 (grainyhead like transcription factor 3)
- ISCA2 (iron-sulfur cluster assembly 2)
- IFNA10 (interferon alpha 10)
- DLX5 (distal-less homeobox 5)
- RAB27B (RAB27B, member RAS oncogene family)
- NUCLEOLIN (nucleolin multifunctional protein)
- PRKAB1 (protein kinase AMP-activated non-catalytic subunit beta 1)
- DPM1 (dolichyl-phosphate mannosyltransferase subunit 1, catalytic)
- LIN7C (lin-7 cell polarity scaffold C)
- MORF4L2 (mortality factor 4 like 2)
- HNRNPL (heterogeneous nuclear ribonucleoprotein L)
- SRA1 (steroid receptor RNA activator 1)
- DCX (doublecortin)
- RAB10 (RAB10, member RAS oncogene family)
- KIF2A (kinesin family member 2A)

Score weaker than -0.2, or not scored (1037):
AAK1, ABCB11, ABL1, ABLIM3, AC132192.1, ACADSB, ACO1, ACO2, ACOT13, ACSL1, ACSL3, ACTR10, ACVR1, ACVR2A, ACVR2B, ADAM23, ADAMTS15, ADAMTS17, ADAMTS5, ADAMTS8, ADARB2, ADCY9, ADGRG2, ADGRL1, ADGRL2,
AFAP1L2, AFF2, AFF4, AFG2A, AGAP1, AGPS, AHR, AHSA2P, AIDA, AJAP1, AK4, AKAP13, AKIRIN1, AKIRIN2, AKT2, AL021546.6, AL626787.1, ALG10B, AMER2, AMFR, AMOT, AMOTL1, AMPD3, ANGEL2, ANGPTL1,
ANKAR, ANKFY1, ANKRD13B, ANKRD13C, ANKRD17, ANKRD44, ANKRD52, ANO8, ANP32A, ANP32E, ANTXR2, AP000708.1, AP1AR, AP1S2, AP2B1, AP5M1, APBB2, APC, APOOL, APPL1, ARFGEF3, ARHGAP1, ARHGAP42, ARHGEF3, ARHGEF39,
ARID1B, ARID2, ARID3B, ARMC3, ASAH2B, ASB4, ASXL1, ATF2, ATF6, ATG14, ATM, ATP11A, ATP1B4, ATP2C1, AURKA, AVL9, AZIN1, B3GNT5, BABAM2, BACE1, BAZ1B, BAZ2B, BBX, BCAT1, BCL11B,
BCL2L2, BCL7A, BCLAF3, BEND4, BICRAL, BIRC5, BLTP3A, BMAL1, BMAL2, BMERB1, BMI1, BMP2, BMP3, BMP5, BMPER, BPTF, BRAP, BSN, BTAF1, BTBD7, C11orf68, C1orf122, C7orf25, C8orf44-SGK3, CA12,
CAB39, CABP7, CACNA1E, CACNG7, CACUL1, CAND1, CAPN14, CAPRIN1, CAPS, CAPZA1, CASK, CBL, CBX5, CBX8, CCDC148, CCDC171, CCDC178, CCDC39, CCDC59, CCDC88A, CCN1, CCNG1, CCNG2, CCNY, CD109,
CD180, CD302, CDH10, CDH2, CDH6, CDK1, CDK13, CDV3, CEP128, CEP162, CEP43, CEP57, CFAP90, CFAP91, CHD2, CHD9, CHORDC1, CHST7, CIBAR1, CITED2, CLOCK, CLSTN2, CLSTN3, CLTC, CLUH,
CLVS2, CMC1, CNNM3, CNTFR, CNTN4, COG1, COG5, COL12A1, COL17A1, COL4A4, COMMD3-BMI1, CORO1C, CPEB4, CRACD, CREB1, CREB3, CREBRF, CREBZF, CRK, CRNKL1, CSE1L, CSNK1A1, CTBP2, CTBS, CTCF,
CTD-2228K2.5, CTDSPL2, CTTNBP2NL, CUL1, CUL2, CXorf38, CYFIP1, CYP27C1, CYP8B1, DAB1, DAB2, DARS1, DAW1, DCC, DCP2, DCPH1, DCUN1D3, DCUN1D4, DCUN1D5, DDHD1, DDX3X, DDX3Y, DDX6, DENND11, DENND6A,
DERL2, DGCR2, DGKB, DGKE, DGKH, DGKZ, DHX30, DICER1, DIP2C, DIXDC1, DLG5, DMRT2, DNAJC10, DNAJC21, DNAL1, DNM1L, DNMT3A, DNMT3B, DOC2B, DOCK10, DPY19L4, DR1, DST, DUS4L, DUSP12,
DYM, DYNLL2, DYRK1A, DYRK2, E2F3, EBF1, EBF2, EBF3, ECHDC3, EDA, EDNRA, EGLN1, EGR3, EHF, EID2, EIF4E, EIF5A2, ELK4, ELL2, ELMOD1, ELOVL6, EML5, EMSY, EN2, ENTPD5,
EPB41L4B, EPC2, ERI2, ERMAP, ESR1, ESRRG, ESYT3, ETFBKMT, ETS2, ETV1, ETV5, EVI2B, EXT1, EYA4, FAM114A1, FAM117B, FAM135B, FAM13A, FAM151B, FAM168A, FAM170B, FAM241A, FANCB, FAT1, FAT3,
FBLN7, FBXL19, FBXL4, FBXO11, FBXO28, FBXO30, FBXO45, FERRY3, FGD4, FGF10, FGF16, FGF2, FGF5, FJX1, FKBP5, FKBP7, FLRT2, FMOD, FN1, FOSL2, FOXJ3, FOXK1, FOXK2, FOXP1, FOXP2,
FRA10AC1, FRK, FSD1L, FTSJ3, FUBP3, FYN, G6PC2, GABRA1, GABRA5, GABRB2, GABRB3, GAD2, GALNT15, GALNT7, GAN, GATA6, GATC, GATM, GBX2, GDAP1, GHSR, GID8, GINS4, GLCCI1, GLI3,
GLS, GLTP, GMFB, GNE, GNG2, GNS, GOSR1, GP5, GPAT4, GPBP1, GPBP1L1, GPC4, GPCPD1, GPHN, GPLD1, GPR155, GPR180, GPR75, GPR85, GRHPR, GRSF1, GSTA4, GTF2H3, GUCY1A2, GXYLT1,
GXYLT2, HACD2, HADHB, HAND2, HBEGF, HBP1, HCCS, HCFC2, HDX, HECTD1, HELLS, HERPUD2, HEYL, HIF1A, HMGN2, HNRNPA2B1, HNRNPR, HOMER1, HOOK3, HOXA13, HRK, HS6ST3, HSPA5, HSPB8, HTR2A,
HTR2C, HYCC2, ID4, IDS, IGF2BP1, IGF2R, IGFBP5, IL23R, IMPA1, IMPACT, INA, INHBA, INSIG1, INSYN2B, IPO7, IRAG1, IRS1, IRS2, ISL2, ITGA2, ITPK1, IVNS1ABP, JAKMIP3, JMJD1C, JOSD1,
KAT6A, KAT6B, KAZN, KCMF1, KCNB1, KCNC1, KCNH6, KCNJ13, KCNK10, KCNN3, KCNQ3, KCNQ5, KCNS2, KCTD16, KCTD9, KDF1, KDM6A, KHDRBS1, KIAA0930, KLHL14, KLHL15, KMO, KPNB1, KRIT1, KRT1,
KRT85, KYNU, LAMC1, LAMP2, LARP1B, LASP1, LCOR, LCP2, LDLRAD4, LIFR, LIMD1, LIN28B, LIN7A, LIX1L, LMNB2, LMO4, LNX2, LOX, LPIN1, LPO, LRAT, LRATD1, LRRC28, LRRC40, LSM6,
LY75, LY75-CD302, MACO1, MAFB, MAFK, MAN1A2, MAP2K1, MAP3K1, MAP3K2, MAP3K21, MAPK10, MAPK8, MAPK9, MAPRE1, MARCHF3, MARVELD2, MATR3, MBD5, MBD6, MBLAC2, MBNL1, MBNL2, MBNL3, MCOLN2, MCTP1,
MECP2, MED13L, MED14, MEF2C, MEGF11, MEMO1, MGAT3, MICAL2, MICOS10, MICU3, MIDN, MINDY2, MMAB, MMP16, MMP24, MOB3B, MON2, MORF4L1, MPDZ, MRTFB, MSANTD4, MSH6, MSI2, MSL1, MXI1,
MYLK, MYO5A, MYOZ2, N4BP3, NAA25, NAA30, NAA50, NABP1, NALF1, NAP1L4, NARS1, NBEA, NCALD, NCKAP1L, NCOR1, NDRG3, NDUFB9, NEDD4L, NEGR1, NEMF, NFIB, NFIL3, NFYA, NHLRC2, NIPAL2,
NKAP, NKD1, NKRF, NKX6-2, NLK, NMNAT2, NOL7, NOVA1, NPAS4, NPRL2, NR1D2, NR5A2, NRBP2, NRG1, NRG2, NRXN3, NSUN7, NUAK1, NUDT21, NUFIP2, NUMBL, NUP37, NXPH3, OCIAD2, OGFRL1,
OLIG3, OR1L8, OR9Q1, OSBPL10, OSBPL1A, OSBPL8, OVOL1, PACS2, PADI2, PAFAH1B2, PAIP2B, PAK1, PALM2AKAP2, PANK2, PANK3, PAPPA2, PAPSS2, PAQR3, PAQR5, PARM1, PARP8, PBRM1, PCBP2, PCDH10, PCDH17,
PCDH19, PCDH8, PCDH9, PCNP, PCSK2, PDAP1, PDE3B, PDE4D, PDE8B, PDGFD, PDGFRA, PDHA1, PDPN, PELI2, PELO, PEX5L, PHACTR4, PHF12, PHF19, PHLDA1, PHLDA3, PHOX2B, PIAS4, PIK3C2A, PIK3CA,
PIM3, PIN4, PIP4K2C, PKHD1, PKIA, PLAA, PLAGL2, PLD1, PLD2, PLEKHG3, PLG, PLPP3, PLSCR1, PLXDC2, PLXNA4, PNMA1, PNPLA8, PON2, PPM1A, PPM1D, PPM1L, PPP1CB, PPP1R12A, PPP2R2D, PPTC7,
PRELID2, PRELID3B, PRELP, PRICKLE2, PRKCA, PRKCB, PRKCI, PRKG1, PROX1, PRPF19, PRSS22, PSD3, PSMA4, PSPC1, PTCH1, PTDSS1, PTGS1, PTPN1, PTPN3, PTPN4, PTPRG, PTPRT, PTRH2, PUM1, PXDN,
PXN, QTMAN, RAB15, RAB22A, RAB23, RAB32, RAB3B, RAB3IP, RAB5IF, RAD51, RAD51L3-RFFL, RAN, RAP1A, RAP2A, RAPGEF1, RAPGEF4, RARB, RASAL2, RASGRF1, RAVER2, RBM20, RBM24, RBM25, RBM27, RBM39,
RBM44, RBM47, RBMS1, RCN2, RELCH, RERG, RFFL, RFX6, RFX7, RGS17, RGS7, RHOJ, RIMKLA, RIMKLB, RIOK3, RIOX2, RLIM, RMND5A, RNF141, RNF144A, RNF152, RNF34, RNF38, ROBO1, ROBO2,
ROR1, RP11-192H23.4, RPGRIP1L, RPL23A, RPS24, RPS6KA5, RSBN1, RSKR, RSPO1, RTKN2, RUBCNL, RUNX1T1, RUNX2, RWDD1, RWDD4, RYBP, S1PR1, SAMD15, SAMD5, SBF2, SCEL, SCN1A, SDHD, SDK1, SEC62,
SEL1L, SELENOT, SEMA3A, SEMA4G, SEMA5A, SEMA6A, SENP8, SEPTIN3, SERPINC1, SERTAD4, SESTD1, SETBP1, SETD1B, SETD7, SETD9, SFI1, SFRP1, SFT2D2, SGIP1, SGK3, SGMS2, SGTB, SH3BGRL2, SH3BP5, SHH,
SHMT1, SIK1, SIK2, SIM1, SIX3, SLC12A2, SLC16A12, SLC16A2, SLC17A6, SLC22A23, SLC24A2, SLC25A23, SLC26A9, SLC30A6, SLC30A7, SLC35A3, SLC39A1, SLC39A9, SLC45A4, SLC4A4, SLC5A12, SLC60A2, SLC7A14, SLC8A1, SLC9A7,
SLCO3A1, SLITRK2, SLMAP, SMAD1, SMAD3, SMAD9, SMU1, SMURF1, SMURF2, SNAP91, SNIP1, SNN, SNX24, SOBP, SOCS3, SOCS5, SOCS6, SOCS7, SON, SORBS1, SOSTDC1, SP1, SP2, SP3, SP4,
SP9, SPARC, SPATS2, SPEN, SPRY3, SPTBN1, SPTSSA, SPTY2D1, SRC, SREK1, SRI, SRRM1, SRSF1, SRSF10, SS18L1, SSBP3, ST3GAL6, ST6GALNAC5, ST8SIA4, STEEP1, STK17B, STN1, STON1, STRBP, STRN,
STX16, STX7, STXBP5L, SUDS3, SURF4, SUZ12, SV2B, SYNC, SYNCRIP, TADA1, TADA2B, TAF3, TAF5, TAF9B, TAOK1, TARDBP, TASL, TASOR, TBC1D15, TBC1D9B, TBCEL, TBCK, TBK1, TCF12, TCF4,
TCF7L2, TDRD6, TEFM, TEKT1, TENM1, TENT2, TENT4B, TFAP2B, TFDP2, TFF3, TGFB2, TGIF2-RAB5IF, THAP12, THRB, THSD7A, TIAL1, TIMM9, TLCD5, TLK2, TLL2, TMED10, TMED7, TMED8, TMEM11, TMEM154,
TMEM178B, TMEM192, TMEM239, TMEM242, TMEM248, TMEM33, TMEM67, TNC, TNFRSF8, TNFSF15, TNIK, TNN, TNPO1, TNRC6B, TNRC6C, TOGARAM2, TOP1, TOR1AIP2, TOX3, TP53RK, TPD52, TPT1, TRAM2, TRAPPC6B, TRAT1,
TRIM71, TRMT1L, TRPS1, TRPV3, TRPV4, TSC22D1, TSC22D2, TSC22D3, TSKU, TTL, TUSC2, TWF1, TXLNG, TXNDC16, TYMS, TYRP1, U2SURP, UBASH3B, UBE2I, UBE2K, UBP1, UBR1, UBR5, UCHL5, UGCG,
UNC13A, UNC80, UPF2, URI1, USP1, USP15, USP38, USP49, USP8, VAMP1, VAPA, VASH2, VAV3, VCAN, VCF1, VCPIP1, VEGFA, VEZF1, VGLL4, VIRMA, VPS37A, VSNL1, VTI1A, VWA3B, VWC2,
WAC, WBP2NL, WDFY3, WDR37, WDR7, WNT2B, WWC3, XKR4, XKR6, XKR7, XPO4, XYLT1, YARS2, YME1L1, YPEL4, YTHDF3, YWHAQ, ZBTB14, ZBTB20, ZBTB46, ZBTB7B, ZC3H12B, ZC3H12D, ZC4H2, ZCCHC14,
ZDHHC17, ZDHHC20, ZDHHC9, ZEB1, ZFHX3, ZFHX4, ZFP36L2, ZFP37, ZFP91, ZMAT3, ZMIZ1, ZMYM2, ZMYM4, ZMYND11, ZNF106, ZNF207, ZNF236, ZNF275, ZNF281, ZNF292, ZNF383, ZNF396, ZNF451, ZNF462, ZNF503,
ZNF532, ZNF592, ZNF608, ZNF652, ZNF654, ZNF697, ZNF704, ZNF804B, ZNF831, ZNHIT6, ZNRF3, ZSWIM4
